Interferon receptors
Homo sapiens, HGNC gene groups

Identifier: HGNC group 599

Members (5):
- IFNAR2 (interferon alpha and beta receptor subunit 2)
- IFNGR1 (interferon gamma receptor 1)
- IFNLR1 (interferon lambda receptor 1)
- IFNAR1 (interferon alpha and beta receptor subunit 1)
- IFNGR2 (interferon gamma receptor 2)
